microRNA set: RPS24
Species: Homo sapiens
Database: miEAA, NPInter precursor

microRNAs (2):
- hsa-mir-98
- hsa-mir-26a-1
